Set: Nipah henipavirus attachment glycoprotein (gene: G)
Species: Homo sapiens
Database: Enrichr library Virus-Host PPI P-HIPSTer 2020
Set type: human proteins that interact, or are predicted to interact, with a virus or viral protein
Resource: http://phipster.org/

Genes (13):
EFNB1, YWHAE, YWHAB, EFNB3, EFNA2, YWHAZ, YWHAH, SFN, EFNA4, YWHAG, EFNB2, EFNA3, YWHAQ
